Disease: sporotrichosis
Species: Mus musculus
Database: Alliance of Genome Resources disease annotations
Description: A primary systemic mycosis that results in a systemic fungal infection, has material basis in Sporothrix schenckii in animals and humans and results in formation of red papule at the site of inoculation.
Identifier: DOID:14484
Synonyms: sporotrichoses
Parent terms: is a primary systemic mycosis; is a dermatomycosis
Evidence codes: IEA electronic annotation

Associated genes (1):
- Ada (adenosine deaminase): marker via orthology, IEA based on Ada (Rno)
